Disease: Platelet-Activating Factor Acetylhydrolase Deficiency
Species: Homo sapiens
Database: Rat Genome Database disease ontology annotations
Identifier: DOID:9000204
Synonyms: PAFAD
Parent terms: is a asthma
Evidence codes: EXP inferred from experiment; IAGP association of genotype and phenotype

Genes annotated directly (1):
- PLA2G7 (phospholipase A2 group VII): EXP from CTD; IAGP from ClinVar; IAGP from OMIM; 2 more
